Organism: Mus musculus
Source: MSigDB 2026.2.Mm, Mammalian Phenotype Ontology

Members (25):
- Alpl (alkaline phosphatase, liver/bone/kidney)
- Ctsk (cathepsin K)
- Dmp1 (dentin matrix protein 1)
- Dspp (dentin sialophosphoprotein)
- Ednra (endothelin receptor type A)
- Gja1 (gap junction protein, alpha 1)
- Ibsp (integrin binding sialoprotein)
- Ifng (interferon gamma)
- Il10 (interleukin 10)
- Il12b (interleukin 12b)
- Il4 (interleukin 4)
- Inhba (inhibin beta-A)
- Lef1 (lymphoid enhancer binding factor 1)
- Msx1 (msh homeobox 1)
- Nfe2l2 (nuclear factor, erythroid derived 2, like 2)
- Nfic (nuclear factor I/C)
- Pax9 (paired box 9)
- Pfas (phosphoribosylformylglycinamidine synthase (FGAR amidotransferase))
- Postn (periostin, osteoblast specific factor)
- Sh3bp2 (SH3-domain binding protein 2)
- Slc39a13 (solute carrier family 39 (metal ion transporter), member 13)
- Smpd3 (sphingomyelin phosphodiesterase 3, neutral)
- Tnf (tumor necrosis factor)
- Tnn (tenascin N)
- Wnt10a (WNT family member 10A)

Set: MP_ABNORMAL_ALVEOLAR_PROCESS_MORPHOLOGY
any structural anomaly of the thickened ridge of bone in the mandible and maxilla that holds the tooth sockets
Exact source: MP:0004189
